# macrophage differentiation

Organism: Danio rerio
Source: Gene Ontology annotations
Aspect: biological process
Evidence codes: IMP mutant phenotype; TAS traceable author statement

The process in which a relatively unspecialized monocyte acquires the specialized features of a macrophage.

Genes annotated directly (5):
- csf1rb (colony stimulating factor 1 receptor, b): acts upstream of or within, IMP PMID:33298459
- csf3a (colony stimulating factor 3 (granulocyte) a): acts upstream of or within, IMP PMID:24128862
- spi1b (Spi-1 proto-oncogene b): acts upstream of or within, IMP PMID:17656667; IMP PMID:17848559; IMP PMID:17881499; IMP PMID:18005715; 2 more | involved in, TAS PMID:31123027; IMP PMID:32668722
- wasla (WASP like actin nucleation promoting factor a): acts upstream of or within, IMP PMID:25010335
- xpr1b (xenotropic and polytropic retrovirus receptor 1b): acts upstream of or within, IMP PMID:25220463

Further genes annotated to more specific terms (5):
- nlrc3l (NLR family, CARD domain containing 3-like)
- nrros (negative regulator of reactive oxygen species)
- csf1ra (colony stimulating factor 1 receptor, a)
- slc7a7 (solute carrier family 7 member 7)
- sumf1 (sulfatase modifying factor 1)

Identifier: GO:0030225
Synonyms: macrophage cell differentiation
Parent terms: is a myeloid leukocyte differentiation; is a mononuclear cell differentiation
Child terms with annotated genes: microglia differentiation (7)
